Gene set: REPS1
Species: Homo sapiens
Database: Harmonizome dataset Pathway Commons Protein-Protein Interactions
Description: RALBP1 associated Eps domain containing 1. This gene encodes a signaling adaptor protein with two EH domains that interacts with proteins that participate in signaling, endocytosis and cytoskeletal changes. The encoded protein has been found in association with intersectin 1 and Src homology 3-domain growth factor receptor-bound 2-like (endophilin) interacting protein 1 when intersectin 1 was isolated from clathrin-coated pits. The encoded protein has also been shown to interact with amphiphysin, a cytoplasmic protein at the surface of synaptic vesicles. Alternative splicing results in multiple transcript variants encoding different isoforms. [provided by RefSeq, Mar 2014] (NCBI Entrez Gene Database, 85021)
Link: http://www.ncbi.nlm.nih.gov/gene/85021
Set type: interacting protein
Association: protein-protein associations from low-throughput or high-throughput protein-protein interaction data
Measurement: association by data aggregation

Genes (679):
AAK1, ABI1, ABL1, ABR, ACADVL, ACAP2, ACBD5, ACP1, ACSF2, ACSL3, ACSL5, ACTB, ADAP1, ADD1, ADD3, ADRM1, AGK, AGPS, AHNAK, AIP, AKT1, ALDH1B1, AMPH, ANAPC7, ANKFY1,
ANKRD1, ANXA6, ANXA9, AP1B1, AP1S1, AP2A1, AP2A2, AP2B1, AP2M1, AP2S1, AP3B1, AP3D1, AP3M1, AP3S1, APPL2, ARAF, ARAP3, ARCN1, ARF3, ARF4, ARF5, ARF6, ARFGEF1, ARFGEF2, ARFRP1,
ARHGAP1, ARHGAP17, ARHGAP18, ARHGAP8, ARHGEF1, ARHGEF10L, ARHGEF2, ARHGEF26, ARL1, ARL15, ARL2, ARL5A, ARL6IP1, ARL8B, ATAD3A, ATF4, ATG3, ATP1A1, ATP2A3, ATP6V0C, ATP6V1A, ATP6V1B2, ATP6V1C2, ATP6V1D, ATP6V1E1,
ATP6V1H, ATR, B3GAT3, BAIAP2, BCAP31, BCR, BIN1, BLOC1S1, BLOC1S2, BLOC1S4, BMP2K, BNIP1, BZW1, BZW2, CAB39, CALM1, CALR, CAPZA1, CAPZB, CASK, CBL, CBLB, CD59, CD9, CDC23,
CDC42, CDC42BPB, CDC42BPG, CDC42SE2, CDH1, CDH3, CDIPT, CDK1, CDK11A, CDK5, CEP170, CFL1, CFTR, CHEK1, CHMP2A, CHMP4B, CHMP6, CHP1, CIB1, CISD2, CKAP5, CLASP2, CLCN7, CLIC1, CLINT1,
CLN5, CLPB, CLTA, CLTC, CNN2, CNOT9, COG3, COG4, COG5, COPA, COPB1, COPB2, COPE, COPZ1, CPLX1, CPT1A, CRK, CSE1L, CSNK1D, CSNK2A2, CTNNB1, CTNND1, CTSA, CUL3, CUX1,
CYFIP1, CYTH1, CYTH2, CYTH3, DAB2, DCTN2, DGKQ, DIAPH1, DNM1L, DNM2, DOCK1, DOCK5, DOP1B, DRG1, DSTN, DTNBP1, DTYMK, DUSP23, DUSP3, DYNC1H1, DYNC1I2, DYNC1LI1, DYNC1LI2, DYNLL1, DYNLRB1,
ECPAS, ECSIT, EGFR, EHD1, EHD4, ELMO3, EPB41L2, EPB41L5, EPCAM, EPHB2, EPS15, EPS15L1, EPS8, ERAP1, ERBB3, ERBIN, ERGIC1, ERGIC2, ERLIN2, ESYT1, ETHE1, EXOC1, EXOC2, EXOC3, EXOC4,
EXOC5, EXOC6, EXOC7, EXOC8, EXPH5, FANCI, FAR2, FASN, FCHO2, FDFT1, FERMT1, FGD3, FGD4, FIG4, FLII, FLNC, FLOT2, FNBP1L, FNTA, G3BP1, G6PD, GADD45GIP1, GALC, GAPDH, GAPVD1,
GBA1, GBF1, GCN1, GDI2, GM2A, GNA11, GNAI2, GNAQ, GNPAT, GOLGA7, GOLIM4, GOLPH3, GOLPH3L, GOLT1B, GOPC, GOSR1, GOSR2, GPRC5A, GRB2, GRTP1, GSK3B, GTPBP1, HADHA, HADHB, HAUS1,
HAUS3, HAX1, HCLS1, HGS, HIP1, HIP1R, HLA-A, HLA-B, HLA-H, HNRNPA2B1, HOOK1, HOOK2, HSD17B4, HSDL2, HSF1, HSPA9, HTT, IL1RAPL1, ILK, INPPL1, IQGAP1, IRF9, IST1, ITGA6, ITGB1,
ITGB4, ITPK1, ITSN1, ITSN2, JAK1, KHDRBS1, KIF11, KIF5B, KLC1, KLC2, KLC4, KNTC1, KPNB1, KRAS, LAMP1, LAMP2, LAMTOR3, LANCL1, LBR, LDHA, LEMD3, LGALS3, LGALS4, LIN7C, LLGL2,
LRBA, LRPPRC, LRRC59, LRRFIP2, LSG1, LYN, MAD2L1, MAP1S, MAP2K2, MAP2K3, MAP2K4, MAPK1, MAPK13, MAPK14, MAPK3, MAPK8, MAPKAPK2, MARCKSL1, MASP1, MCM2, MEA1, MOB1B, MON2, MOSPD2, MS4A5,
MTOR, MUC13, MUC2, MVB12A, MVP, MX1, MYH14, MYH9, MYO18A, MYO1E, MYO6, MYOF, MZT1, NAA15, NAAA, NACA, NAGLU, NAPA, NAPG, NCAPG, NCSTN, NECAP2, NEDD1, NEK6, NEK9,
NEU1, NF1, NF2, NIBAN2, NIPSNAP1, NIPSNAP2, NKIRAS2, NRAS, NSDHL, NSF, NTPCR, NUDC, NUDT4, NUMB, OSBP, OSBPL11, OSBPL3, OSBPL8, OXSR1, PACSIN2, PCTP, PCYOX1, PDCD4, PDS5A, PDS5B,
PDZD8, PFKL, PFKP, PGAM1, PGAM5, PHB1, PHGDH, PHLDA2, PHLDA3, PHLDB1, PICK1, PIGS, PIK3R1, PIK3R2, PIK3R4, PIN1, PITPNA, PITPNB, PITPNM1, PKM, PKN2, PLA2G4A, PLD2, PLEK2, PLEKHA1,
PLEKHA6, PLEKHF2, PLIN3, PLLP, PLS1, PMF1, POTEE, PPM1B, PPP1CA, PPP2R1B, PPP2R2A, PPT1, PRKAA1, PRKAB1, PRKAG1, PRKAR2A, PRKDC, PSAP, PSEN1, PTGES2, PTK2, PTK2B, PTP4A1, PTPN1, PTPN6,
PTPN9, RAB11A, RAB11FIP2, RAB13, RAB18, RAB1A, RAB1B, RAB20, RAB21, RAB25, RAB2A, RAB35, RAB3GAP2, RAB43, RAB5A, RAB5B, RAB6A, RAB7A, RAB8A, RAB9A, RABL2A, RABL6, RAC1, RAC2, RALA,
RALB, RALBP1, RAN, RANBP1, RANGAP1, RAP1A, RAP1GDS1, RAP2B, RB1, RBX1, REPS2, RHEB, RHOA, RHOF, RHOG, RHOT1, RHOT2, RIC8A, RIN1, RINT1, RMND1, ROCK1, RPN1, RPN2, RPS6KA1,
RPS6KA3, RPS6KA4, RPS6KA5, RRAS, RRAS2, RSU1, RUFY1, SACM1L, SAR1A, SARNP, SCAMP1, SCAMP2, SCAMP3, SCAMP4, SCARB2, SCCPDH, SCFD2, SCP2, SCYL1, SDF4, SEC22B, SEC31A, SEC61A1, SEC61B, SEC61G,
SEL1L, SELENBP1, SEPTIN10, SEPTIN11, SEPTIN2, SEPTIN7, SEPTIN8, SEPTIN9, SFT2D2, SFXN1, SGIP1, SGK3, SGPL1, SH2D3A, SH3BGRL2, SH3BP1, SH3GL2, SH3GLB1, SH3GLB2, SHC1, SHD, SIGMAR1, SKP1, SLC25A1, SLC25A24,
SLC25A3, SLC25A5, SLC30A9, SMAD2, SMAD4, SMC1A, SMC3, SMC4, SNAP23, SNAP29, SNAPIN, SNF8, SNTB2, SNX1, SNX12, SNX13, SNX14, SNX15, SNX17, SNX2, SNX27, SNX3, SNX4, SNX5, SNX6,
SNX7, SNX8, SNX9, SORL1, SPC25, SPTAN1, SPTBN1, SQOR, SRP54, SRP72, SRP9, SRPK1, SSRP1, STAM, STARD10, STARD7, STAT1, STAT3, STAT5A, STAT5B, STAT6, STEAP3, STK38, STK39, STOML2,
STON2, STX12, STX17, STX18, STX3, STX4, STX5, STX7, STXBP2, STXBP3, STXBP5, SVIL, SYK, SYNJ2BP, TAGLN2, TAOK1, TAOK3, TAP1, TAP2, TBC1D1, TBC1D10B, TBC1D15, TBC1D17, TBC1D4, TBC1D9B,
TELO2, TFRC, TGFBRAP1, TJP2, TLN1, TM9SF1, TMED1, TMEM109, TMEM33, TMOD2, TMOD3, TNFAIP8, TNK1, TPD52, TPD52L2, TPM3, TRAPPC2, TRAPPC3, TRAPPC4, TRAPPC5, TRIM28, TSC1, TSG101, TSPAN8, TTC19,
TTC39B, TTI1, TUBGCP2, TXLNA, UBASH3B, UBC, UBE2N, UCK2, UNC93B1, URGCP, USE1, USO1, USP9X, VAC14, VAMP3, VAPA, VAPB, VASP, VPS11, VPS16, VPS18, VPS25, VPS26A, VPS28, VPS29,
VPS33A, VPS33B, VPS35, VPS36, VPS37B, VPS39, VPS45, VPS51, VPS52, VRK1, VSNL1, VTA1, WASH2P, WASHC4, WASHC5, WDFY1, WDFY3, WLS, WWC2, XPO1, XPO4, XPO7, XPOT, YIF1A, YKT6,
ZC3H15, ZFPL1, ZW10, ZWILCH
